Organism: Mus musculus
Source: miEAA, miRTarBase mature

microRNAs (3):
- mmu-miR-30e-5p
- mmu-miR-362-5p
- mmu-miR-425-5p

microRNA set: Pnn
